calcium metabolism disease
Caenorhabditis elegans, Alliance of Genome Resources disease annotations

Disorders in the processing of calcium in the body: its absorption, transport, storage, and utilization.

Identifier: DOID:10575
Synonyms: calcium metabolism disorder; calcium metabolism disorders
Parent terms: is a mineral metabolism disease
Child terms with annotated genes: rickets (62); hypercalcemia (7); calcinosis (60); pseudohypoparathyroidism (2); Hypercalciuria (2); Hypocalcemia (2)
Evidence codes: IEA electronic annotation

Associated genes (4):
- daf-12 (Nuclear hormone receptor HR3;Nuclear hormone receptor family member daf-12): marker via orthology, IEA based on Vdr (Rno)
- mls-1 (T-box transcription factor mls-1): implicated via orthology, IEA based on TBX1 (Hsa)
- nhr-48 (Nuclear hormone receptor family member nhr-48;Nuclear receptor domain-containing protein): marker via orthology, IEA based on Vdr (Rno)
- nhr-8 (Nuclear hormone receptor family member nhr-8): marker via orthology, IEA based on Vdr (Rno)

Further genes annotated to more specific terms (123):
- pitr-5 (Phosphate transporter)
- cyp-13A12 (Cytochrome P450)
- dach-1 (CYtochrome P450 family)
- pvf-1 (Platelet-derived growth factor (PDGF) family profile domain-containing protein)
- cyp-23A1 (CYtochrome P450 family)
- Y39A1A.22 (Xenotropic and polytropic retrovirus receptor 1 homolog)
- mua-3 (Transmembrane cell adhesion receptor mua-3)
- cyp-35A1 (CYtochrome P450 family)
- cyp-34A2 (CYtochrome P450 family)
- pitr-6 (Phosphate transporter)
- cyp-34A8 (CYtochrome P450 family)
- klo-1 (Glycoside hydrolase family 1 protein)
- cyp-33C1 (CYtochrome P450 family)
- phac-1 (Phosphatase and actin regulator 2)
- swsn-4 (SWI/SNF chromatin remodeling complex core catalytic subunit swsn-4)
- cyp-13A1 (Putative cytochrome P450 CYP13A1)
- cpn-2 (Calponin-homology (CH) domain-containing protein;Transgelin)
- sod-1 (Superoxide dismutase)
- cyp-13A5 (Putative cytochrome P450 CYP13A5)
- cyp-13A4 (Putative cytochrome P450 CYP13A4)
- gpx-3 (Glutathione peroxidase 3)
- cyp-35A5 (CYtochrome P450 family)
- dhcr-7 (7-dehydrocholesterol reductase)
- cyp-25A3 (Cytochrome P450)
- syx-16 (t-SNARE coiled-coil homology domain-containing protein)
- drh-1 (Helicase ATP-binding domain-containing protein;RNA helicase)
- pitr-2 (Phosphate transporter)
- R166.3 (AMMECR1 domain-containing protein)
- cyp-35B3 (CYtochrome P450 family)
- lin-12 (lin-12/Notch intracellular domain)
- let-756 (Protein let-756)
- W02F12.4 (Exonuclease domain-containing protein)
- cyp-33E1 (CYtochrome P450 family)
- srp-8 (Serpin domain-containing protein)
- ost-1 (Kazal-like domain-containing protein;SPARC)
- nep-2 (Neprilysin-2)
- gpx-5 (Glutathione peroxidase)
- cyp-35C1 (CYtochrome P450 family)
- sod-2 (Superoxide dismutase)
- srp-7 (Serpin domain-containing protein)
- ent-5 (Equilibrative nucleoside transporter 1)
- cyp-13A7 (Putative cytochrome P450 CYP13A7)
- dbl-1 (Protein dbl-1)
- cyp-33D1 (CYtochrome P450 family)
- bet-2 (Bromo domain-containing protein)
- cyp-35B2 (CYtochrome P450 family)
- cyp-13A11 (Cytochrome P450)
- cyp-33A1 (CYtochrome P450 family)
- cyp-13A10 (Putative cytochrome P450 CYP13A10)
- pdfr-1 (Calcitonin receptor-like protein 1)
- cyp-35A3 (CYtochrome P450 family)
- sahd-1 (Deoxynucleoside triphosphate triphosphohydrolase sahd-1)
- cyp-13A6 (Putative cytochrome P450 CYP13A6)
- C27A7.3 (Ectonucleotide pyrophosphatase/phosphodiesterase C27A7.1;Ectonucleotide pyrophosphatase/phosphodiesterase C27A7.3)
- gly-5 (Polypeptide N-acetylgalactosaminyltransferase 5)
- cyp-34A1 (CYtochrome P450 family)
- srp-2 (Serpin domain-containing protein)
- sod-5 (Superoxide dismutase)
- cyp-33C8 (CYtochrome P450 family)
- cyp-34A10 (CYtochrome P450 family)
- aps-2 (AP complex subunit sigma)
- cyp-33C5 (CYtochrome P450 family)
- mrp-1 (ABC-type glutathione-S-conjugate transporter)
- F58F12.1 (ATP synthase subunit delta, mitochondrial)
- cyp-33C7 (CYtochrome P450 family)
- cyp-13B1 (Putative cytochrome P450 cyp-13B1)
- cyp-13B2 (Cytochrome P450)
- cyp-33C4 (CYtochrome P450 family)
- ZK563.2 (Sodium-dependent phosphate transport protein 2B)
- cyp-33C3 (CYtochrome P450 family)
- gpx-4 (Glutathione peroxidase)
- cyp-33C12 (CYtochrome P450 family)
- cyp-34A6 (CYtochrome P450 family)
- cyp-36A1 (putative cytochrome P450 CYP36A1)
- pitr-1 (Phosphate transporter)
- cyp-44A1 (putative cytochrome P450 CYP44)
- srp-6 (Serpin domain-containing protein)
- cyp-33C2 (CYtochrome P450 family)
- gsa-1 (Guanine nucleotide-binding protein G(s) subunit alpha)
- cyp-25A4 (Cytochrome P450)
- paf-2 (Platelet-activating factor acetylhydrolase homolog 2)
- Y46E12BL.2 (Ribosomal RNA-processing protein 12-like conserved domain-containing protein)
- bet-1 (Bromodomain-containing protein bet-1)
- let-23 (Receptor tyrosine-protein kinase let-23;receptor protein-tyrosine kinase)
- cyp-13A8 (Putative cytochrome P450 CYP13A8)
- cyp-33B1 (CYtochrome P450 family)
- cyp-34A5 (CYtochrome P450 family)
- cyp-13A3 (Putative cytochrome P450 CYP13A3)
- pitr-4 (Phosphate transporter)
- pitr-3 (Phosphate transporter)
- C53A5.17 (tRNA (guanine(37)-N(1))-methyltransferase)
- cyp-34A7 (CYtochrome P450 family)
- cyp-13A2 (Putative cytochrome P450 CYP13A2)
- cyp-33C11 (CYtochrome P450 family)
- clh-5 (Chloride channel protein)
- C49H3.4 (Sm domain-containing protein)
- paf-1 (1-alkyl-2-acetylglycerophosphocholine esterase)
- hmp-2 (Armadillo/beta-catenin-like repeat protein;Beta-catenin-like protein hmp-2)
- egl-30 (Guanine nucleotide-binding protein subunit alpha)
- rnh-2 (Ribonuclease H2 subunit A)
- aap-1 (SH2 domain-containing protein)
- cyp-33C6 (CYtochrome P450 family)
- adr-2 (Double-stranded RNA-specific adenosine deaminase adr-2)
- cyp-33E2 (CYtochrome P450 family)
- F13C5.2 (Bromo domain-containing protein)
- cyp-35D1 (putative cytochrome P450 cyp-35D1)
- gon-2 (LSDAT_euk domain-containing protein;Transient receptor potential channel)
- mthf-1 (putative methylenetetrahydrofolate reductase (NADPH))
- cyp-35A4 (CYtochrome P450 family)
- famk-1 (Extracellular serine/threonine protein kinase CeFam20)
- rnt-1 (Runt-related transcription factor rnt-1)
- glp-1 (glp-1/Notch intracellular domain)
- sod-3 (Superoxide dismutase)
- cyp-33D3 (CYtochrome P450 family)
- cyp-35A2 (CYtochrome P450 family)
- cyp-33C9 (CYtochrome P450 family)
- cyp-34A9 (CYtochrome P450 family)
- klo-2 (Glycoside hydrolase family 1 protein)
- gsnl-1 (Gelsolin-like protein 1)
- F21D5.6 (Ribonuclease H2 subunit B wHTH domain-containing protein)
- F59F5.3 (Protein kinase domain-containing protein)
- enpp-1 (Ectonucleotide pyrophosphatase/phosphodiesterase C27A7.1;NUC domain-containing protein)
- cyp-35B1 (CYtochrome P450 family)
